rRNA pseudouridine synthase activity
Escherichia coli K-12, Gene Ontology annotations

Catalysis of the reaction: a uridine in rRNA = a pseudouridine in rRNA. Conversion of uridine in an rRNA molecule to pseudouridine by rotation of the C1'-N-1 glycosidic bond of uridine in RNA to a C1'-C5.

Identifier: GO:0120159
Parent terms: is a pseudouridine synthase activity; is a catalytic activity, acting on RNA
Child terms with annotated genes: 16S rRNA pseudouridine(516) synthase activity (1); 23S rRNA pseudouridine(2457) synthase activity (1); 23S rRNA pseudouridine(2604) synthase activity (1); 23S rRNA pseudouridine(2605) synthase activity (1); 23S rRNA pseudouridine(1911/1915/1917) synthase activity (1); 23S rRNA pseudouridine(955/2504/2580) synthase activity (1); 23S rRNA pseudouridine(746) synthase activity (1)
Aspect: molecular function
Evidence codes: IDA direct assay; IEA electronic annotation; IMP mutant phenotype

Genes annotated directly (7):
- rluA (23S rRNA pseudouridine(746) and tRNA pseudouridine(32) synthase): enables, IDA PMID:7493321
- rluB (23S rRNA pseudouridine(2605) synthase): enables, IMP PMID:11720289; IEA
- rluC (23S rRNA pseudouridine(955/2504/2580) synthase): enables, IDA PMID:9843401; IEA
- rluD (23S rRNA pseudouridine(1911/1915/1917) synthase): enables, IDA PMID:9843401; IEA
- rluE (23S rRNA pseudouridine(2457) synthase): enables, IDA PMID:29555553
- rluF (23S rRNA pseudouridine(2604) and tRNA(Tyr) pseudouridine(35) synthase): enables, IDA PMID:19298824; IEA
- rsuA (16S rRNA pseudouridine(516) synthase): enables, IDA PMID:32486254; IDA PMID:7612632; IEA
